# Pik3r5

Organism: Mus musculus
Source: miEAA, miRTarBase mature

microRNAs (5):
mmu-miR-3078-5p mmu-miR-466d-5p mmu-miR-466i-5p mmu-miR-466k mmu-miR-466l-5p
